Relations of Homo sapiens NDUFS6 in curated interaction databases, through Pathway Commons

NDUFS6 interacts with AARS2 (BioGRID) [PMID 34079125]; ACAD9 (BioGRID) [PMID 32877691]; ADH5 (BioGRID) [PMID 35831314]; AIFM1 (IntAct/BioGRID) [PMID 29568061, 34079125]; ALAS1 (IntAct/BioGRID) [PMID 28514442, 33961781]; APP (BioGRID) [PMID 31536960]; ARMC8 (IntAct/BioGRID) [PMID 28514442, 33961781]; ATP5F1B (BioGRID) [PMID 31536960]; AUH (BioGRID) [PMID 32877691]; AURKAIP1 (IntAct/BioGRID) [PMID 29568061]; BCAT2 (IntAct/BioGRID) [PMID 28514442, 33961781]; BOLA3 (BioGRID) [PMID 27499296]; C15orf48 (BioGRID) [PMID 27499296]; C1QBP (BioGRID) [PMID 31536960, 32877691]; C8orf82 (BioGRID) [PMID 32877691]; CANX (BioGRID) [PMID 31536960]; CCDC90B (BioGRID) [PMID 32877691]; CDK5RAP1 (BioGRID) [PMID 33961781]; CHCHD1 (BioGRID) [PMID 32877691]; CLPP (BioGRID) [PMID 31056398, 32628020]; COX14 (IntAct/BioGRID) [PMID 29568061]; COX15 (BioGRID) [PMID 22939629, 32877691]; COX4I1 (IntAct/BioGRID) [PMID 29568061]; COX5B (BioGRID) [PMID 33961781]; COX6B1 (BioGRID) [PMID 27499296].
NDUFS6 interacts with COX8A (BioGRID) [PMID 34079125]; CRELD1 (BioGRID) [PMID 33961781]; CRYZ (BioGRID) [PMID 32877691]; CS (BioGRID) [PMID 32877691, 34079125]; CYP24A1 (BioGRID) [PMID 33961781]; DBT (BioGRID) [PMID 33961781]; DDX28 (BioGRID) [PMID 32877691]; DHX30 (BioGRID) [PMID 32877691]; DNAJA3 (BioGRID) [PMID 33957083]; DNAJC15 (BioGRID) [PMID 33957083]; DNAJC19 (BioGRID) [PMID 33957083]; DNAJC28 (BioGRID) [PMID 33957083]; DNAJC30 (IntAct/BioGRID) [PMID 28514442, 33961781]; DTX3 (IntAct/BioGRID) [PMID 26186194, 28514442]; DYNC1I2 (BioGRID) [PMID 28718761]; E2F1 (BIND) [PMID 12808131]; ECHDC2 (IntAct/BioGRID) [PMID 26186194, 28514442, 33961781]; EXD2 (BioGRID) [PMID 32877691]; FAHD1 (IntAct/BioGRID) [PMID 28514442, 33961781]; FAM136A (BioGRID) [PMID 27499296]; FASTKD2 (BioGRID) [PMID 32877691]; FASTKD3 (BioGRID) [PMID 32877691]; FASTKD5 (BioGRID) [PMID 32877691]; FBXO17 (BioGRID) [PMID 26186194, 33961781]; FGFR3 (IntAct/BioGRID/HPRD) [PMID 16169070].
NDUFS6 interacts with FGL1 (IntAct/BioGRID) [PMID 26186194, 28514442, 33961781]; FHIP2B (IntAct) [PMID 34882091]; FLOT1 (BioGRID) [PMID 22939629]; GALNT6 (IntAct/BioGRID) [PMID 28514442, 33961781]; GATD3 (BioGRID) [PMID 32877691]; GCAT (IntAct/BioGRID) [PMID 26186194, 28514442, 33961781]; GDNF (IntAct) [PMID 25416956]; GDPD5 (IntAct/BioGRID) [PMID 28514442]; GFM1 (BioGRID) [PMID 32877691]; GFM2 (BioGRID) [PMID 32877691]; GID4 (IntAct/BioGRID) [PMID 28514442, 33961781]; GID8 (IntAct/BioGRID) [PMID 28514442, 33961781]; GOLT1B (IntAct/BioGRID) [PMID 26496610]; GRSF1 (BioGRID) [PMID 29395067, 32877691]; H4C1 (BioGRID) [PMID 30804502]; H4C11 (BioGRID) [PMID 30804502]; H4C12 (BioGRID) [PMID 30804502]; H4C13 (BioGRID) [PMID 30804502]; H4C14 (BioGRID) [PMID 30804502]; H4C15 (BioGRID) [PMID 30804502]; H4C16 (BioGRID) [PMID 30804502]; H4C2 (BioGRID) [PMID 30804502]; H4C3 (BioGRID) [PMID 30804502]; H4C4 (BioGRID) [PMID 30804502]; H4C5 (BioGRID) [PMID 30804502].
NDUFS6 interacts with H4C6 (BioGRID) [PMID 30804502]; H4C8 (BioGRID) [PMID 30804502]; H4C9 (BioGRID) [PMID 30804502]; HINT2 (BioGRID) [PMID 32877691]; HNRNPH1 (BioGRID) [PMID 26760575]; HSCB (IntAct/BioGRID) [PMID 28380382, 33957083]; HSDL2 (BioGRID) [PMID 33961781]; HSPA9 (BioGRID) [PMID 33957083]; HSPD1 (IntAct/BioGRID) [PMID 29568061]; HTRA2 (BioGRID) [PMID 33961781]; ILF3 (BioGRID) [PMID 22939629]; ILKAP (IntAct/BioGRID) [PMID 28514442, 33961781]; IMMP1L (IntAct/BioGRID) [PMID 31617661]; IMMP2L (IntAct/BioGRID) [PMID 31617661]; INS (BioGRID) [PMID 32457219]; KCNH2 (IntAct/BioGRID/HPRD) [PMID 16169070]; LIG3 (IntAct/BioGRID) [PMID 26186194, 28514442]; LINC01565 (BioGRID) [PMID 33961781]; LONP1 (BioGRID) [PMID 32877691]; LRPPRC (BioGRID) [PMID 32877691]; MAD2L1 (BioGRID) [PMID 33961781]; MAD2L1BP (BioGRID) [PMID 33961781]; MAEA (BioGRID) [PMID 33961781]; MAP3K7 (IntAct/BioGRID) [PMID 21900206]; MAPK6 (IntAct/BioGRID) [PMID 21900206].
NDUFS6 interacts with MAPK8IP2 (IntAct/BioGRID) [PMID 21900206]; MAX (BIND) [PMID 12808131]; MCU (BioGRID) [PMID 32877691]; MCUB (BioGRID) [PMID 32877691]; MCUR1 (BioGRID) [PMID 32877691]; MDH2 (BioGRID) [PMID 32877691]; METTL15 (BioGRID) [PMID 32877691]; METTL17 (BioGRID) [PMID 32877691]; METTL2A (IntAct/BioGRID) [PMID 28514442, 33961781]; MGST3 (IntAct) [PMID 29568061]; MKLN1 (BioGRID) [PMID 33961781]; MMGT1 (IntAct/BioGRID) [PMID 26496610]; MOV10 (BioGRID) [PMID 22658674]; MPV17 (BioGRID) [PMID 22939629]; MRM1 (BioGRID) [PMID 29568061]; MRM3 (IntAct/BioGRID) [PMID 28514442, 33961781]; MRPL11 (BioGRID) [PMID 32877691]; MRPL58 (BioGRID) [PMID 32877691]; MRPS12 (BioGRID) [PMID 32877691]; MRPS26 (BioGRID) [PMID 32877691]; MRRF (BioGRID) [PMID 32877691]; MSRB2 (BioGRID) [PMID 33961781]; MT-ND1 (IntAct/BioGRID) [PMID 19688755, 28514442, 33961781]; MT-ND2 (IntAct/BioGRID) [PMID 28514442, 33961781]; MT-ND3 (BioGRID) [PMID 33961781].
NDUFS6 interacts with MT-ND4 (IntAct/BioGRID) [PMID 19688755, 24344204, 28514442, 33961781]; MT-ND5 (IntAct/BioGRID) [PMID 28514442, 33961781]; MTERF3 (BioGRID) [PMID 32877691]; MTFMT (BioGRID) [PMID 32877691]; MTG2 (BioGRID) [PMID 32877691]; MTHFD1L (BioGRID) [PMID 33961781]; MTIF2 (BioGRID) [PMID 32877691]; MTIF3 (BioGRID) [PMID 32877691]; MTNAP1 (BioGRID) [PMID 32877691]; MTRES1 (BioGRID) [PMID 32877691]; MTRF1 (BioGRID) [PMID 32877691]; MTRF1L (BioGRID) [PMID 32877691]; MTRFR (BioGRID) [PMID 32877691]; MYC (BIND) [PMID 12808131]; MYCN (BioGRID) [PMID 35013218]; NDUFA1 (IntAct/BioGRID) [PMID 28514442, 33961781]; NDUFA10 (IntAct/BioGRID) [PMID 19688755, 33961781]; NDUFA11 (IntAct/BioGRID) [PMID 19688755, 24344204]; NDUFA12 (IntAct/BioGRID) [PMID 19688755, 24344204, 28514442, 33961781]; NDUFA13 (IntAct/BioGRID) [PMID 19688755, 28514442, 33961781]; NDUFA2 (IntAct/BioGRID) [PMID 19688755, 22939629, 28514442, 33961781, 35831314]; NDUFA3 (IntAct/BioGRID) [PMID 28514442, 33961781]; NDUFA4 (IntAct/BioGRID) [PMID 19688755, 27499296]; NDUFA5 (IntAct/BioGRID) [PMID 19688755, 33961781]; NDUFA6 (IntAct/BioGRID) [PMID 12611891, 19688755, 28514442, 33961781].
NDUFS6 interacts with NDUFA7 (IntAct/BioGRID) [PMID 19688755, 24344204, 28514442, 31536960, 33961781]; NDUFA8 (IntAct/BioGRID) [PMID 19688755, 26186194, 28514442, 31536960, 33961781]; NDUFA9 (IntAct/BioGRID) [PMID 19688755, 24344204, 28514442, 33961781]; NDUFAB1 (IntAct/BioGRID) [PMID 28514442, 33961781]; NDUFB1 (IntAct/BioGRID) [PMID 28514442, 33961781]; NDUFB10 (IntAct/BioGRID) [PMID 19688755, 28514442, 31536960, 33961781]; NDUFB11 (IntAct/BioGRID) [PMID 19688755, 28514442, 33961781]; NDUFB3 (IntAct/BioGRID) [PMID 19688755, 28514442, 33961781]; NDUFB4 (IntAct/BioGRID) [PMID 22939629, 28514442, 33961781]; NDUFB5 (IntAct/BioGRID) [PMID 19688755, 28514442, 33961781]; NDUFB6 (IntAct/BioGRID) [PMID 28514442, 33961781]; NDUFB7 (IntAct/BioGRID) [PMID 19688755, 28514442, 33961781]; NDUFB8 (IntAct/BioGRID) [PMID 19688755, 28514442, 33961781]; NDUFB9 (IntAct/BioGRID) [PMID 19688755, 28514442, 31536960, 33961781]; NDUFC2 (IntAct/BioGRID) [PMID 19688755, 28514442, 33961781]; NDUFS1 (IntAct/BioGRID) [PMID 19688755, 24344204, 28514442, 31536960, 33961781]; NDUFS2 (IntAct/BioGRID) [PMID 19688755, 22939629, 24344204, 28514442, 33961781]; NDUFS3 (IntAct/BioGRID) [PMID 19688755, 24344204, 26186194, 27499296, 28514442, 33961781]; NDUFS4 (IntAct/BioGRID) [PMID 19688755, 22939629, 28514442, 33961781]; NDUFS5 (IntAct/BioGRID) [PMID 19688755, 24344204, 28514442, 31536960, 33961781]; NDUFS7 (IntAct/BioGRID) [PMID 19688755, 22939629, 28514442, 33961781]; NDUFS8 (IntAct/BioGRID) [PMID 19688755, 22939629, 24344204, 28514442, 31536960, 33961781]; NDUFV1 (IntAct/BioGRID) [PMID 19688755, 24344204, 28514442, 33961781, 35831314]; NDUFV2 (IntAct/BioGRID) [PMID 19688755, 24344204, 28514442, 33961781]; NDUFV3 (IntAct/BioGRID) [PMID 19688755, 24344204, 28514442, 33961781].
NDUFS6 interacts with NEDD8 (BioGRID) [PMID 22939629]; NGRN (BioGRID) [PMID 32877691]; NNT (BioGRID) [PMID 22939629]; NXF1 (BioGRID) [PMID 22658674]; OR4S2 (BioGRID) [PMID 22939629]; OTC (BioGRID) [PMID 32877691]; PARL (IntAct/BioGRID) [PMID 31617661]; PCK2 (IntAct/BioGRID) [PMID 28514442, 33961781]; PDHA1 (IntAct/BioGRID) [PMID 29128334, 34079125]; PDHB (BioGRID) [PMID 31536960]; PDK1 (IntAct/BioGRID) [PMID 29568061]; PHB1 (BioGRID) [PMID 31536960]; PLEKHA4 (BioGRID) [PMID 31091453]; PMPCA (BioGRID) [PMID 32877691]; PMPCB (BioGRID) [PMID 32877691]; POLG (BioGRID) [PMID 33961781]; PREPL (BioGRID) [PMID 33961781]; PRNP (IntAct/BioGRID) [PMID 29791485]; PUS1 (BioGRID) [PMID 33961781]; RAB7A (IntAct/BioGRID) [PMID 26496610]; RALA (BioGRID) [PMID 22939629]; RANBP10 (IntAct/BioGRID) [PMID 28514442, 33961781]; RANBP9 (BioGRID) [PMID 33961781]; RASL10B (IntAct/BioGRID) [PMID 28514442]; RCN2 (BioGRID) [PMID 31536960].
NDUFS6 interacts with RHOA (BioGRID) [PMID 31871319]; RHOG (BioGRID) [PMID 31871319]; RIGI (BioGRID) [PMID 32513696]; RMND1 (BioGRID) [PMID 32877691]; RMND5A (IntAct/BioGRID) [PMID 28514442, 33961781]; RNF4 (BioGRID) [PMID 29180619]; RPS12 (BioGRID) [PMID 22939629]; RPS19BP1 (BioGRID) [PMID 33961781]; RPUSD3 (BioGRID) [PMID 32877691, 33961781]; RPUSD4 (BioGRID) [PMID 32877691]; RSAD1 (BioGRID) [PMID 33961781]; SCO1 (IntAct/BioGRID) [PMID 29568061]; SDHA (BioGRID) [PMID 22939629]; SEPTIN11 (BioGRID) [PMID 22939629]; SFXN1 (IntAct/BioGRID) [PMID 29568061]; SIRT3 (BioGRID) [PMID 33961781]; SLC25A24 (BioGRID) [PMID 31536960]; SLC25A51 (BioGRID) [PMID 32877691]; SLIRP (BioGRID) [PMID 32877691]; SSBP1 (BioGRID) [PMID 32877691]; SURF1 (BioGRID) [PMID 32877691]; TACO1 (BioGRID) [PMID 32877691]; TACR1 (IntAct/BioGRID) [PMID 28514442, 33961781]; TAF1 (BIND) [PMID 12808131]; TBL1Y (BioGRID) [PMID 33961781].
NDUFS6 interacts with TBRG4 (BioGRID) [PMID 32877691]; TEFM (BioGRID) [PMID 32877691]; TFAM (BioGRID) [PMID 32877691]; TJP1 (BioGRID) [PMID 22939629]; TMEM65 (BioGRID) [PMID 22939629]; TMEM70 (BioGRID) [PMID 32877691]; TRAP1 (BioGRID) [PMID 34079125]; TRIM67 (BioGRID) [PMID 36215168]; TRIT1 (BioGRID) [PMID 33961781]; TRMT1 (IntAct/BioGRID) [PMID 28514442]; TRMT61B (IntAct/BioGRID) [PMID 29568061]; TRUB2 (BioGRID) [PMID 32877691]; TSFM (BioGRID) [PMID 32877691]; TUFM (BioGRID) [PMID 32877691]; UQCRC1 (BioGRID) [PMID 31536960]; UQCRFS1 (BioGRID) [PMID 33961781]; USP11 (BioGRID) [PMID 36490346]; VAPA (IntAct/BioGRID) [PMID 26496610]; VAPB (IntAct/BioGRID) [PMID 28514442, 33961781]; VWA8 (BioGRID) [PMID 32877691]; WDR26 (BioGRID) [PMID 33961781]; ZMYND19 (IntAct/BioGRID) [PMID 28514442, 33961781]; ZRANB1 (BioGRID) [PMID 35944360].
NDUFS6 is affected by FAD (IntAct) [PMID 14681455, 16756485, 16828051, 24344204, 30030361]; FMN(3-) (IntAct) [PMID 14681455, 16756485, 16828051, 24344204, 30030361]; Fe2S2 iron-sulfur cluster (IntAct) [PMID 14681455, 16756485, 16828051, 24344204, 30030361]; Fe4S4 iron-sulfur cluster (IntAct) [PMID 14681455, 16756485, 16828051, 24344204, 30030361]; iron-sulfur cluster (IntAct) [PMID 14681455, 16756485, 16828051, 24344204, 30030361].
NDUFS6 is in a complex with MT-ND1 (IntAct/CORUM) [PMID 12611891, 14681455, 16756485, 16828051, 24344204, 30030361]; MT-ND2 (IntAct/CORUM) [PMID 12611891, 14681455, 16756485, 16828051, 24344204, 30030361]; MT-ND3 (IntAct/CORUM) [PMID 12611891, 14681455, 16756485, 16828051, 24344204, 30030361]; MT-ND4 (IntAct) [PMID 14681455, 16756485, 16828051, 24344204, 30030361]; MT-ND4L (IntAct/CORUM) [PMID 12611891, 14681455, 16756485, 16828051, 24344204, 30030361]; MT-ND5 (IntAct/CORUM) [PMID 12611891, 14681455, 16756485, 16828051, 24344204, 30030361]; MT-ND6 (IntAct/CORUM) [PMID 12611891, 14681455, 16756485, 16828051, 24344204, 30030361]; NDUFA1 (IntAct/CORUM) [PMID 12611891, 14681455, 16756485, 16828051, 24344204, 30030361]; NDUFA10 (IntAct/CORUM) [PMID 12611891, 14681455, 16756485, 16828051, 17438127, 24344204 and 1 more]; NDUFA11 (IntAct/CORUM) [PMID 12611891, 14681455, 15317750, 16756485, 16828051, 24344204 and 1 more]; NDUFA12 (IntAct/CORUM) [PMID 12611891, 14681455, 15317750, 16756485, 16828051, 24344204 and 1 more]; NDUFA13 (IntAct/CORUM) [PMID 12611891, 14681455, 15317750, 16756485, 16828051, 24344204 and 1 more]; NDUFA2 (IntAct/CORUM) [PMID 12611891, 14681455, 15317750, 16756485, 16828051, 24344204 and 1 more]; NDUFA3 (IntAct/CORUM) [PMID 12611891, 14681455, 16756485, 16828051, 24344204, 30030361]; NDUFA4 (CORUM) [PMID 12611891]; NDUFA5 (IntAct/CORUM) [PMID 12611891, 14681455, 15317750, 16756485, 16828051, 24344204 and 1 more]; NDUFA6 (IntAct/CORUM) [PMID 12611891, 14681455, 16756485, 16828051, 24344204, 30030361]; NDUFA7 (IntAct/CORUM) [PMID 12611891, 14681455, 15317750, 16756485, 16828051, 24344204 and 1 more]; NDUFA8 (IntAct/CORUM) [PMID 12611891, 14681455, 16756485, 16828051, 24344204, 30030361]; NDUFA9 (IntAct/CORUM) [PMID 12611891, 14681455, 16756485, 16828051, 17438127, 24344204 and 1 more]; NDUFAB1 (IntAct/CORUM) [PMID 12611891, 14681455, 16756485, 16828051, 24344204, 30030361]; NDUFB1 (IntAct/CORUM) [PMID 12611891, 14681455, 16756485, 16828051, 24344204, 30030361]; NDUFB10 (IntAct/CORUM) [PMID 12611891, 14681455, 16756485, 16828051, 24344204, 30030361]; NDUFB11 (IntAct/CORUM) [PMID 12611891, 14681455, 16756485, 16828051, 24344204, 30030361]; NDUFB2 (IntAct/CORUM) [PMID 12611891, 14681455, 16756485, 16828051, 24344204, 30030361].
NDUFS6 is in a complex with NDUFB3 (IntAct/CORUM) [PMID 12611891, 14681455, 16756485, 16828051, 24344204, 30030361]; NDUFB4 (IntAct/CORUM) [PMID 12611891, 14681455, 16756485, 16828051, 24344204, 30030361]; NDUFB5 (IntAct/CORUM) [PMID 12611891, 14681455, 16756485, 16828051, 24344204, 30030361]; NDUFB6 (IntAct/CORUM) [PMID 12611891, 14681455, 16756485, 16828051, 24344204, 30030361]; NDUFB7 (IntAct/CORUM) [PMID 12611891, 14681455, 16756485, 16828051, 24344204, 30030361]; NDUFB8 (IntAct/CORUM) [PMID 12611891, 14681455, 16756485, 16828051, 17438127, 24344204 and 1 more]; NDUFB9 (IntAct/CORUM) [PMID 12611891, 14681455, 16756485, 16828051, 24344204, 30030361]; NDUFC1 (IntAct/CORUM) [PMID 12611891, 14681455, 16756485, 16828051, 24344204, 30030361]; NDUFC2 (IntAct/CORUM) [PMID 12611891, 14681455, 16756485, 16828051, 24344204, 30030361]; NDUFS1 (IntAct/CORUM) [PMID 12611891, 14681455, 15317750, 16756485, 16828051, 17438127 and 2 more]; NDUFS2 (IntAct/CORUM) [PMID 12611891, 14681455, 15317750, 16756485, 16828051, 17438127 and 2 more]; NDUFS3 (IntAct/CORUM) [PMID 12611891, 14681455, 15317750, 16756485, 16828051, 24344204 and 1 more]; NDUFS4 (IntAct/CORUM) [PMID 12611891, 14681455, 15317750, 16756485, 16828051, 17438127 and 2 more]; NDUFS5 (IntAct/CORUM) [PMID 12611891, 14681455, 16756485, 16828051, 24344204, 30030361]; NDUFS7 (IntAct/CORUM) [PMID 12611891, 14681455, 15317750, 16756485, 16828051, 17438127 and 2 more]; NDUFS8 (IntAct/CORUM) [PMID 12611891, 14681455, 15317750, 16756485, 16828051, 24344204 and 1 more]; NDUFV1 (IntAct/CORUM) [PMID 12611891, 14681455, 15317750, 16756485, 16828051, 17438127 and 2 more]; NDUFV2 (IntAct/CORUM) [PMID 12611891, 14681455, 15317750, 16756485, 16828051, 17438127 and 2 more]; NDUFV3 (IntAct/CORUM) [PMID 12611891, 14681455, 15317750, 16756485, 16828051, 17438127 and 2 more].